# Myopathy

Organism: Homo sapiens
Source: Enrichr library DisGeNET
Set type: genes associated with a disease
Resource: https://www.disgenet.org

Genes (413):
AAA1, AAAS, ABHD5, ACACA, ACAD9, ACADS, ACADVL, ACTA1, ADSS1, AGFG1, AGK, AGL, AICDA, AIFM1, AIRE, AKR1A1, AKT1, ALB, ALPL, AMPD1, AMPH, ANO5, ANXA6, AOC2, AOC3,
APOE, APP, AR, ARG1, ASTN2, ATF7IP, ATOH8, ATP2A1, ATP7A, B3GALNT2, B4GALT1, BAG3, BCAP31, BCL2, BEST1, BIN1, BIRC2, BRD2, CALD1, CAPN3, CASQ1, CAV3, CAVIN1, CAVIN4, CCDC174,
CCDC78, CCNA1, CD109, CD2AP, CD38, CD59, CDK5RAP1, CDSN, CELF1, CFL2, CHCHD10, CHD7, CHKB, CHMP1B, CLCN1, CLOCK, CLP1, CNNM1, CNTN1, COL12A1, COL4A1, COL4A2, COL6A1, COL6A2, COL6A3,
COL9A3, COLEC12, COQ2, COX4I1, COX4I2, CPT2, CRPPA, CRYAB, CS, CSF3, CTNS, CTSB, CYP2B6, CYP2D6, CYP3A4, CYP3A5, DAG1, DDX5, DES, DGUOK, DMD, DMPK, DNA2, DNAH8, DNAJB2,
DNAJB6, DNM2, DOK7, DPM3, DPYD, DPYS, DTNA, DUX4, DUX4L1, DYSF, EEF1A2, EIF2AK4, EIF3A, EIF3K, EMD, EPG5, ETFDH, FABP3, FBN1, FBXO32, FDX2, FECH, FGF21, FHL1, FKBP14,
FKRP, FKTN, FLAD1, FLNA, FLNB, FLNC, FRG1, FSHMD1A, FST, FXN, G6PD, GAA, GATAD2B, GATM, GBE1, GCLC, GFAP, GFER, GK, GLRX5, GMPPB, GNE, GSN, GYG1, HACD1,
HARS1, HARS2, HEXIM1, HINT1, HLA-C, HLA-DRB1, HMGCR, HNRNPA1, HNRNPA2B1, HNRNPDL, HRAS, HSD17B6, HSPA5, HSPB1, HSPB8, HSPG2, HTR3B, HTR7, IBA57, IFNG, IGHMBP2, IKBKG, IL1B, INPP5K, INS,
INSR, IREB2, ISCU, ITGA7, KBTBD13, KCNJ2, KHDRBS1, KIF21A, KLHL40, KMT2D, LAMA2, LAMB1, LAMP2, LARGE1, LDB3, LDHA, LMNA, LMNB2, LMO7, LOC107987484, LOC107987485, LOC107987486, LOC107987487, LOC107987488, LOC107987489,
LOC107987490, LOC107987491, LPIN1, LPL, LPP, LTBP4, MAOA, MAP3K20, MAPT, MATR3, MB, MBNL1, MBNL2, MEGF10, MGAM, MICU1, MIR146A, MIR34A, MMP2, MMP9, MST1, MSTN, MSTO1, MT-ATP6, MT-CO1,
MT-CO2, MT-CO3, MT-CYB, MT-ND1, MT-ND2, MT-ND4, MT-ND4L, MT-ND5, MT-ND6, MT-TC, MT-TE, MT-TF, MT-TH, MT-TI, MT-TK, MT-TL1, MT-TP, MT-TQ, MT-TS1, MT-TS2, MT-TT, MT-TV, MT-TW, MTM1, MTMR14,
MTMR2, MUSK, MYBPC1, MYBPC3, MYF6, MYH14, MYH2, MYH3, MYH6, MYH7, MYH8, MYL2, MYMK, MYO18B, MYOD1, MYOT, NARS2, NAT2, NCAM1, NEB, NEFH, NFU1, NOS1, NOTCH3, NR0B2,
NR4A2, OBSL1, OPA1, OPTN, ORAI1, PABPN1, PANK2, PAX7, PDLIM5, PFKM, PGAM2, PGK1, PHOX2A, PIK3R4, PKD1L2, PLEC, PNPLA2, POLA1, POLD3, POLG, POLG2, POMGNT1, POMT1, POMT2, POPDC1,
PPARA, PPARG, PPIF, PRH1, PRH2, PRKAG2, PRKCA, PRKCD, PRKCH, PRKCZ, PRNP, PRPF6, PTBP1, PTEN, PTGS2, PTPN6, PUS1, PYGM, RAPSN, RBCK1, RBM45, RET, RIMS2, RIPOR2, RMND1,
RPL3, RPS19, RYR1, RYR2, SAMD4A, SCN4A, SECISBP2, SELENON, SENP5, SGCA, SGCB, SGCG, SHH, SI, SIL1, SLC22A5, SLC25A3, SLC25A4, SLC25A5, SLC3A2, SLC7A10, SLCO1B1, SMAD4, SMARCA4, SMCHD1,
SMN1, SMN2, SNRPN, SNURF, SOD1, SOX9, SPP1, SPTAN1, SPTB, SQSTM1, SRF, ST14, STIM1, STMN1, SUN1, SUN2, SYNM, TARDBP, TBP, TCAP, TFAM, TGFB1, THBS1, TIA1, TK2,
TMEM43, TMEM70, TNFRSF1B, TNNI2, TNNI3, TNNT1, TNPO3, TNXB, TPI1, TPM1, TPM2, TPM3, TRAPPC11, TRE-TTC3-1, TRIM32, TRIM54, TRIM63, TRIM72, TRIP4, TTN, TTN-AS1, TTR, TWNK, TXNRD1, UBA1,
UBB, UNC45B, UTRN, VCP, VDR, VMA21, VPS13A, VTN, WASHC5, XDH, YARS1, YARS2, ZBTB20
